Organism: Homo sapiens
Source: Harmonizome dataset DepMap CRISPR Gene Dependency
Set type: cell line
Association: gene-cell line associations by sensitivity of cell line to gene knockdown
Measurement: relative cell proliferation

Genes (92):
KDM4A MYCN MTIF3 GJC1 NEUROD1 ISX PM20D1 AGPAT1 FIG4 SYNJ2BP COL22A1 CREBBP REC114 CCDC102A DNAJC7 CCNF KIF20B KRT18 DNAJC2 BRD1 ACE2 PPM1N WDR4 DCAF4 MCTS1
GML RTN4IP1 DDX19A FASTKD4 DNAJC15 NGRN NTF4 DYRK1A SLIRP CPOX FZR1 ECSIT PDSS1 SUV39H1 MAGIX RHOT2 KAT7 ATXN2 NDUFA9 FBXL8 CTRB2 MRPL2 MUC21 YME1L1 GLUD1
ZNF706 ANAPC13 EXOC4 RPUSD3 PDSS2 COX18 HSPA14 MRPL30 MRPL11 ALDOC COQ5 KGD4 PINX1 MRPL44 MTG1 MIMS1 HBS1L OR5AU1 FASTKD5 FRAT2 HEATR3 TRMT61A MRPS33 RPRML FYB2
NDUFA10 MRPL22 MRM2 UQCC1 HIGD2A MRPS15 CTC1 ZNHIT1 SCO2 CHMP1A MRPS17 GTPBP10 MRM3 POT1 OR51E2 NBPF3 KRTCAP3

Set: NCIH1155
Large Cell Lung Carcinoma cell line (Cancer Dependency Map)
Link: https://depmap.org/portal/cell_line/ACH-000980
